Organism: Homo sapiens
Source: Enrichr library Rummagene signatures
Set type: gene sets mined from supplementary tables of open-access papers
Resource: https://rummagene.com/

Labelled up (97):
- ADGRG6 (adhesion G protein-coupled receptor G6)
- ASS1 (argininosuccinate synthase 1)
- ATF3 (activating transcription factor 3)
- BMP7 (bone morphogenetic protein 7)
- CBL (Cbl proto-oncogene)
- CCPG1 (cell cycle progression 1)
- CDON (cell adhesion associated, oncogene regulated)
- CHKA (choline kinase alpha)
- CHST8 (carbohydrate sulfotransferase 8)
- CIRBP (cold inducible RNA binding protein)
- CP (ceruloplasmin)
- CRIM1 (cysteine rich transmembrane BMP regulator 1)
- DDIT3 (DNA damage inducible transcript 3)
- DDIT4 (DNA damage inducible transcript 4)
- DDX17 (DEAD-box helicase 17)
- DPP7 (dipeptidyl peptidase 7)
- DUSP1 (dual specificity phosphatase 1)
- FAS (Fas cell surface death receptor)
- FBLIM1 (filamin binding LIM protein 1)
- FOS (Fos proto-oncogene, AP-1 transcription factor subunit)
- FOSB (FosB proto-oncogene, AP-1 transcription factor subunit)
- FOSL2 (FOS like 2, AP-1 transcription factor subunit)
- FOXC1 (forkhead box C1)
- FOXO1 (forkhead box O1)
- FOXP1 (forkhead box P1)
- FZD2 (frizzled class receptor 2)
- GADD45A (growth arrest and DNA damage inducible alpha)
- GDPD2 (glycerophosphodiester phosphodiesterase domain containing 2)
- GDPD3 (glycerophosphodiester phosphodiesterase domain containing 3)
- GHR (growth hormone receptor)
- GNAQ (G protein subunit alpha q)
- H6PD (hexose-6-phosphate dehydrogenase/glucose 1-dehydrogenase)
- HERPUD1 (homocysteine inducible ER protein with ubiquitin like domain 1)
- HEXB (hexosaminidase subunit beta)
- HIPK2 (homeodomain interacting protein kinase 2)
- ID1 (inhibitor of DNA binding 1)
- IRX3 (iroquois homeobox 3)
- ITGB5 (integrin subunit beta 5)
- KCNT1 (potassium sodium-activated channel subfamily T member 1)
- KLF4 (KLF transcription factor 4)
- KLHL24 (kelch like family member 24)
- KMT2E (lysine methyltransferase 2E (inactive))
- KRT2 (keratin 2)
- LAMP2 (lysosome associated membrane protein 2)
- MAP1LC3A (microtubule associated protein 1 light chain 3 alpha)
- METTL27 (methyltransferase like 27)
- MLANA (melan-A)
- MLPH (melanophilin)
- MSRB3 (methionine sulfoxide reductase B3)
- MTHFR (methylenetetrahydrofolate reductase)
- MXRA8 (matrix remodeling associated 8)
- MYLIP (myosin regulatory light chain interacting protein)
- NEDD4L (NEDD4 like E3 ubiquitin protein ligase)
- NFE2L2 (NFE2 like bZIP transcription factor 2)
- NFIL3 (nuclear factor, interleukin 3 regulated)
- NFKBIE (NFKB inhibitor epsilon)
- NUAK1 (NUAK family kinase 1)
- NUPR1 (nuclear protein 1, transcriptional regulator)
- OGN (osteoglycin)
- PAWR (pro-apoptotic WT1 regulator)
- PBXIP1 (PBX homeobox interacting protein 1)
- PDGFC (platelet derived growth factor C)
- PER2 (period circadian regulator 2)
- PFDN5 (prefoldin subunit 5)
- PHYH (phytanoyl-CoA 2-hydroxylase)
- PHYHD1 (phytanoyl-CoA dioxygenase domain containing 1)
- PINK1 (PTEN induced kinase 1)
- PNRC1 (proline rich nuclear receptor coactivator 1)
- POSTN (periostin)
- PTGDS (prostaglandin D2 synthase)
- RAB6B (RAB6B, member RAS oncogene family)
- RHOQ (ras homolog family member Q)
- RPL22 (ribosomal protein L22)
- SDF4 (stromal cell derived factor 4)
- SEMA3B (semaphorin 3B)
- SEMA3C (semaphorin 3C)
- SESN2 (sestrin 2)
- SESN3 (sestrin 3)
- SKI (SKI proto-oncogene)
- SLC1A4 (solute carrier family 1 member 4)
- SLC30A1 (solute carrier family 30 member 1)
- SNX13 (sorting nexin 13)
- SORL1 (sortilin related receptor 1)
- SRF (serum response factor)
- SULF2 (sulfatase 2)
- SYNPO (synaptopodin)
- TCN2 (transcobalamin 2)
- TGFBR1 (transforming growth factor beta receptor 1)
- TLE4 (TLE family member 4, transcriptional corepressor)
- TNFRSF1B (TNF receptor superfamily member 1B)
- TRIB3 (tribbles pseudokinase 3)
- TXNIP (thioredoxin interacting protein)
- UNC5B (unc-5 netrin receptor B)
- VLDLR (very low density lipoprotein receptor)
- YPEL3 (yippee like 3)
- ZBTB10 (zinc finger and BTB domain containing 10)
- ZFP36 (ZFP36 zinc finger CCCH-type)

Gene list: PMC6145927-41467 2018 5729 MOESM6 ESM.xlsx-Chromatin Modifier Genesets-MTV1 BRD4 UP
Study: PMC6145927
